Disease: Colorectal Carcinoma (part 2 of 2)
Species: Homo sapiens
Database: DisGeNET, all sources
UMLS: C0009402
Class: Neoplastic Process

Score below 0.1, mostly text-mined, continued:
YY1 ZFP36 ZFX CNBP TRIM25 FZD5 CCDC6 NCOA4 SHOC2 SLC7A5 CDR3 NRIP1 USP9X H4C9 FZD1 FZD6 H4C1 H4C4 H4C6 H4C12 H4C11 H4C3 H4C8 H4C2 H4C5
H4C13 H4C14 MAD1L1 LTBP4 CUL1 OGT CBX4 AP3B1 KHSRP CADPS DYNLL1 EIF3G PEA15 RAB11A TNFRSF6B TRIM24 CDKL1 FGF18 SOCS2 CCN5 KSR1 ARHGEF7 FUBP1 CCNA1 BTRC
GPRC5A ANGPTL1 PKMYT1 CBFA2T2 COX7A2L IL33R OSMR SLC16A7 IL32 GCNT3 MAPKAPK2 COPS2 ITGBL1 TGFBRAP1 GSTO1 MAP4K4 EIF2AK3 ADAMTS4 ADAMTS3 BAG3 RAB3D CYTIP RGS6 TOX EIF4A3
DLGAP5 RNF40 SPATA2 TRIM14 FAM30A NUAK1 UBAP2L KIF14 ARHGAP25 MVP CASP8AP2 PDCD6IP RANBP9 TSPAN1 ARL4C RASGRP1 BCAP31 EBI3 ATP6AP2 WASF2 PSMD14 TRIB1 SPRY2 SIGMAR1 TLR6
NOD1 RACK1 PIAS3 ST3GAL6 VAV3 MAD2L2 CRTAP NEBL ATG7 UBD ANP32B HTATIP2 CXCL13 SLC34A2 SCGN PDLIM5 TRIM3 TXNIP PDPN IGF2BP1 CELF2 CXCR6 USP39 POLQ PLK4
POLR1G LYVE1 CPSF4 JTB BRD8 EHMT2 RALBP1 COPS6 MAPRE2 IMMT TOPBP1 TRIM31 ESM1 CDC37 POPDC1 CORO1A FZD10 IRAK3 KLF12 KLF8 MGLL CLCA4 VASH1 RUFY3 FAN1
MAPRE1 RPIA SPEN USP33 KDM4C ZC3H13 SPART ARHGEF12 SUZ12 ZNF281 LPAR3 PDSS1 PATZ1 CD2AP PLA2G15 IL17RA KIF4A SPDEF KLK5 POT1 CNRIP1 EGFL6 KRT23 FBXO8 FGF21
NUPR1 SND1 FOXP1 DKK2 IL17C SRPX2 BHLHE22 RABGEF1 EML4 BZW2 RGCC DROSHA PRSS50 LINC00312 SLC25A24 PSAT1 A1CF OBP2A CD209 PLA2G3 ASAP1 TRAT1 POLR1D GAL MLXIPL
SH3GLB1 MECR EGFL7 UBR5 TRAPPC4 POLK ISYNA1 VTA1 SIRT6 MAP3K20 SIX4 SHC3 P2RY13 TREM1 ING3 DDX56 PAF1 BTG4 ASPN YTHDF1 TESC MARCHF1 USP47 ATG16L1 SLC52A1
PRMT6 MOB1A MRGBP PSPC1 STYK1 IMPACT ZNF331 TRPV6 BATF3 IL17RB ITLN1 OTUB1 FERMT1 DDX27 CCDC88A ENAH TDP1 DCP1A SELENOS RCC2 APOM BCCIP EIF5A2 TMPRSS4 MUC13
SLC2A4RG SPHK2 RAD18 ANKS1B PNO1 BMAL2 PARP6 TIGAR PLXDC1 CD177 PAK5 CBX8 RAB22A NDRG3 MTA3 MIB1 SEMA6A FANCM HAMP RPRD1B LY6G6D HRH4 ALX4 MIIP PROK2
SMOC2 MOAP1 VSIR CARD9 PDLIM2 RHBDF1 DCLRE1C CSMD1 NDST4 ANAPC1 NUCKS1 SMURF2 STK33 GGCT TRPM8 CORO7 GALNT14 FAT4 SUV39H2 PALB2 SLC25A22 RERGL HAND2-AS1 NAA40 PEAK1
NHEJ1 SLC68A1 LINC00472 WDR76 ESRP2 WNT10A PABPC1L SRCIN1 SETD7 EGFL8 TXNDC5 SACK1D VMP1 ADAMTS12 TLR10 TCF7L1 CDCA3 RASSF5 ROPN1L NLRC5 MINDY4 ECRG4 PROK1 MAP3K21 LCS1
SPZ1 HYCC1 BEX2 LINC00467 IL17RC ORAI1 MAEL SNHG7 SNORD14B ZNF518B RPPH1 NAV2 ABCC10 SAPCD2 UCN2 STARD13 FMNL3 DNER HNRNPLL TP53INP1 CAVIN3 AZIN2 TMEM54 BUD23 LMTK3
MYSM1 PARD3B H4C16 KLF17 IQGAP3 CMPK2 GALM CKS1BP7 RNF183 AMER1 UPRT TRPM6 PIWIL4 E2F7 LYPD4 DPPA2 SBDSP1 SLC5A8 FITM1 BICDL3P NLRC3 PRSS55 MED19 MPEG1 RICTOR
ASPM HCA1 FBXL19-AS1 CISD3 DLX6-AS1 TRIM59 ADGRE4P PWAR4 LINC00265 SNHG5 PEDS1 PEDS1-UBE2V1 SNHG17 C2orf68 FEZF1 BCAR4 HAGLR GTF2H5 MIRLET7C MIR1-1 MIR136 MIR152 MIR154 MIR181C MIR187
MIR199B MIR296 MIR29C MIR30C1 MIR30C2 MIR30D MIR98 MIR99A MIR99B EIF2AK4 MIAT MIR148B MIR302C MIR326 MIR331 MIR367 MIR383 MIR423 DUXAP8 DUXAP10 H4C15 PGM5-AS1 MIR18B HNP1 MIR452
MIR409 MIR410 MIR488 MIR489 MIR511 MIR181D MIR498 MIR520G MIR505 MIR508 LEF1-AS1 PURPL NORAD GGTLC5P SNHG20 MIR539 MIR544A MIR487B MIR411 MIR577 MIR579 MIR597 MIR603 MIR605 MIR625
MIR627 MIR629 MIR663A MUC5B GGTLC3 GGT2P HULC GGTLC4P MIR766 MIR744 MIR374B MIR942 MIR939 KIR2DS2 TRAP LINC01630 MIR1914 MIR1229 MIR1258 MIR1297 MIR1827 MIR3163 MIR466 MIR3666 LINC01133
LUCAT1 PANTR1 CBR3-AS1 LINC00707 MIR4500 MIR4478 NNT-AS1 LINC00365 FOXP4-AS1 CLMAT3 MIR6869 MIR6803 GHET1 LOC102724560 TPTEP2-CSNK1E CASC19 GACAT3 PERCC1 CERNA3 WSPAR LOC110806263 H3P47 ABCF1 ABO ACAA1
ACACB ACADM ACHE ACR ACO2 ACOX1 ACP5 ACVRL1 ACY1 ADA ADAM8 ADAM10 ADARB1 ADCY1 ADCY3 ADD1 ADD2 ADH7 ADK ADRA1B ADRB3 AP2A1 AEBP1 AGRP APLNR
AHCY ALDH1B1 ALDH1A3 ALDOB ALOX15B ALX3 AMBP ERGIC1 AMELX BIN1 AMT ANCR ANGPT1 ANXA4 ANXA6 ANXA7 ANXA11 ANXA13 APOA4 APOBEC1 APOC1 APOC3 APP AQP6 AQP9
TRIM23 ARF6 RHOB RHOC ARHGDIA RHOH ARRB1 ARSB ART1 ASAH1 ASL ATD ATF4 ATP2A3 ATP2B4 ATP5F1B ATP5F1C ATP6V1A ATP6V0A1 ATRX AVPR2 BCL6 TNFRSF17 BDKRB1 BID
BIK BMPR1B BOK BTC BTF3P11 C1R MPPED2 GAS8-AS1 CA4 CA6 CA7 CACNA1F DDR1 SLC25A20 CALB2 CALCA CALD1 CALM1 CALM2 CALM3 CAMK2B CAMP CAPG CAPN1 CAST
CASP1 CASP4 CASP5 CASP10 CAV2 CBFB SERPINH1 KRIT1 CCNA2 CCNC CCNE1 FLVCR2 CCT6A CD2 CD27 CD80 CD33 SIGLEC6 ENTPD5 CD58 CD81 CDC5L SEPTIN7 CDC25A CDC25B
CDH4 CDH12 CDH15 CDKN2D CDS1 CEBPA CEBPD CENPE CENPF CES1 CETN1 CETP CFL1 CHD4 CHIT1 CHRNA7 CHUK CKB CKMT1B CLC CLIC1 TPP1 CCR3 CCR4 LTB4R
CNC2 CNGB1 PLK3 CNN3 CNR2 COL5A2 COL10A1 COL12A1 CPM CR1 CRAT CRX CRYGC CSF3 CSN2 CSNK1D CSNK2A1 CSRP1 CST3 CST4 CSTB CTNNA1P1 CTSS CTSZ CYBA
CYP3A7 CYP51A1 DAB1 DAB2 DGKB DGKG DAXX AKR1C1 GADD45A DDX1 DDX6 DHX9 DDX11 DEFA1 DEFA6 DEFB1 CFD DGUOK DHODH DIAPH1 DIO2 DYNC1H1 DNM2 TRDMT1 DOK1
DPH1 ARID3A DSC1 DUSP8 DUSP9 DVL1 DYRK1A EBF1 ECE1 ECM1 S1PR1 EDN3 EEF2 EFNB1 CELSR3 MEGF6 EGR2 EIF2S1 EIF2S3 EIF4A1 EIF4A2 EIF4EBP2 EIF5 ELANE ELF3
ELK1 ELK3 ELK4 ENPEP DMTN STOM EPHA4 STX2 EPS8 NR2F6 ERCC3 ERG ETS2 ETV5 EYA1 EYA2 F2 F2R F13A1 FABP1 FABP5 FANCA FANCD2 FAH BPTF
FBP1 FCGR2B FDXR FECH GPC4 FGB FGF3 FGF8 FGF10 FGF12 FGR FKBP3 FOXD4 FOXL1 FOXJ1 FLII FLT3LG FMO3 FMO5 FOLR1 FPR1 FPR2 CENPI FTL FUCA1
FUT1 FUT2 FUT3 FUT5 FUT7 GAB1 GABBR1 GABRA1 GAD2 GAGE7 GALK1 GALR1 GALNT1 GALNT3 LRRC32 GAS2 GAS6 DRC4 GBP2 GCDH GCNT1 GCNT2 OPN1MW MSTN GFAP
GFRA1 GFRA2 GFRA3 B4GALT1 GIP GPC3 GLO1 GML GNAT1 GOT1 GP2 GPR4 PRLHR GPER1 GPR31 FFAR1 GRK6 GPT GPX3 GRB14 GRIN2B GRM2 PDIA3 GRPR GSPT1
GSTA2 GSTA4 GSTT2 GUSB GYPA H2AZ1 H3-3A H3-3B HADHB HAS2 HELLS NRG1 HINT1 HK1 MNX1 HLA-DOA HLA-DQB1 HLA-DRA HLA-DRB4 HMGB2 ONECUT1 HNMT SLC29A2 HNRNPL HOXA2
HOXA10 HPCA HOXB@ HOXD@ HOXD13 HPX HRG HRH2 HSD11B1 HSD11B2 HSD17B2 HSD17B4 HSF4 DNAJA1 HSPA1L HSP90AA2P HSPG2 HTN3 HYAL1 IARS1 IBSP ICA1 MRPL58 ID4 IFNGR2
IGFBP1 IGFBP6 IGKC RBPJ IL2RG IL7R IL10RA IL12A IL13RA2 IMPDH2 INCENP INHBA INPP1 INS INSRR PDX1 IRAK2 IRF4 IRF5 IRF6 ITGA2B ITGAM ITGAX ITGB6 ITGB8
ITK ITPR3 IVD JAK3 KCNA3 KCNA5 KCNMA1 KIF2A KIR2DL2 KIR3DL2 KLK1 KLRC1 KNG1 KIF11 KPNB1 KPNA3 IPO5 KRT5 KRT6B KRT17 KRT18 LAMA2 LAMA3 LAMP1 LBR
LCK LECT2 LGALS3BP LGALS9 LIF LIPE LLGL1 LMO1 LMO2 LPP LRP5 LTA4H BCAM LYN MXD1 SMAD1 MAGEA3 MAL MANBA MARK1 MARS1 MAT1A MCM4 MCM7 MDFI
MEF2A MEF2C MEF2D MFAP3 SCGB2A1 MGST1 MICB MID1 MLN FOXO4 MMP15 MMP19 MN1 MNAT1 CD200 MPG MPL MPP3 CITED1 MSN MT1X MT-ND1 MT-ND2 MTTP MT-TF
MUC7 MMUT MXI1 GADD45B MYH6 MYH9 MYO1A MYO5A MYO5B MYO10 PPP1R12A PPP1R12B HNRNPM NAP1L1 NAP1L2 NARS1 NUBP1 NCF4 NCK1 NDN COXFA4 NDUFB2 SEPTIN2 NEDD8 NELL2
NFATC3 NFIB NFYB NGFR NINJ2 NIT1 GNE NME3 NME4 NNMT CNOT3 NPY NPAS2 NPTX1 NPTX2 NRDC NUCB2 NUP98 OAS2 OCA2 OGDH OLR1 OPRD1 SLC67A1 ORM2
OTC CLDN11 P2RX5 P2RY6 PA2G4 PRDX1 SERPINB2 PAX3 PCBP1 PCCB PCK1 PCNT PDC PDE2A PDE7A PDGFA ENPP1 PENK PFDN1 PFDN4 ATP8B1 PFKFB3 PFN1 PFN2 CDK14
PGAM1 PHB1 PHKB PI3 SERPINA4 SERPINB9 SERPINI1 PIGF PIK3C3 PIK3R2 PIP PKD1 PKD2 PKLR PLAGL1 PLAT PLCD1 FXYD1 PLOD2 PLSCR1 PLXNA2 PMAIP1 PML SEPTIN4 POLG
POLH POLR2A POLR2B POLR2F PON3 POU2F2 PPAT CTSA PPIA PPIB PPL PPM1A PPP1CA PPP1R3A PPP1R3C PPP1R8 PPP2CA PPP2R2B PPP2R5E PPP3CA PPP4C PPY NPY4R PRCP SRGN
PRKACB MAPK7 MAPK13 MAP2K3 DNAJC3 WNK3 PRSS2 PSD PSEN2 PYY PSMC2 PSMD7 PTGDR PTGDS PTGIS PTHLH PTMA PTPN4 PTPN9 PTPN14 PTPRA PTPRB PTPRH PTPRO PTPRR
PTS PYCR1 RAB5A RAD51D RAN RANBP2 RAP1B RAP2B RASA2 ARID4A RBBP8 RENBP RFC3 RFC4 TRIM27 RFX5 RGS1 RGS2 RGS16 RHO RING1 RNASE1 BRD2 RNPEP ROBO2
RORB RORC RPGR RPA1 RPA3 RPL7A RPL9 RPL11 RPL17 RPL18 RPL19 RPL27A RPS2 RPS4X RPS6 RPS6KA3 RPS6KB2 RPS7 RPS27A RRAS RRBP1 RTN1 RYR3 S100A1 S100A6
S100B SAA1 SAA2 SAI1 SALL1 SBF1 ATXN7 SERPINB3 SCN7A SCN10A SRL CCL1 CXCL6 SDHB SDHC SDHD SEMG1 SFPQ SRSF1 SH3GL3 SHC1 SI SIAH1 ST3GAL4 ST8SIA1
SIPA1 SLC1A1 SLC1A2 SLC1A3 SLC2A3 SLC3A2 SLC4A1 SLC5A2 SLC6A2 SLC6A6 SLC6A8 SLC6A12 SLC7A1 SLC7A2 SLC8A1 SLC10A2 SLC12A3 SLC14A1 SLC18A1 SLC25A1 SLC22A2 SLIT1 SLPI SMS SNCB
SNRPA1 SOS1 SOX5 SOX10 SOX15 SOX12 SPP2 SPTA1 SPTBN1 SQLE SREBF2 SRPK1 SSBP1 ITPRID2 SSR1 ST8 ST14 STAT2 STATH STAU1 SULT1E1 NEK4 STK4 AURKC STRN
STX1A STXBP1 STYX SULT2A1 SUPT4H1 SUV39H1 TACR2 TACR1 TAF1 TAT TBL1X TBX2 TBX5 CRIPTO3 TFAP2C TGFB1I1 TGFB3 THBD THBS4 THM THOP1 TIE1 TLE1 TLE4 TLR1
TLR5 TM4SF4 CLEC3B TNFRSF1A TNNI3 TNNT1 TOP2B TPBG TPD52 TPH1 TPM1 TPM2 TPO TPTE TRC-GCA24-1 TRAF5 CCT3 TRIO TRIP6 TSC2 TTR TULP3 TNFSF4 TNFRSF4 TYK2
TYRP1 UBE2I UCN UCP1 UGT2B15 UGT2B17 UQCRB UQCRC1 UQCRFS1 UROD USF2 USP1 UTRN VASP VCL VCP VDAC1 VEGFB VIL1 VIPR1 VLDLR TRPV1 VSNL1 VTN WIPF1
EIF4H LAT2 NSD2 WNT6 WNT2B XBP1P1 XDH XK XPO1 YWHAE ZAP70 ZIC2 ZBTB16 ZYX MEMO1 SCLC1 MAPKAPK3 SLC39A7 NTT FZD3 ST7 PSCA PDHX MFAP5 USP5
FXR1 YEATS4 GPR68 TCL1A SLC14A2 MIA TAM PUDP USP11 NAA10 CDC7 CDC45 EOMES FZD8 H3C1 H3C4 H3C3 H3C6 H3C11 H3C8 H3C12 H3C10 H3C2 PLA2G10 UXT
ANXA9 SNHG3 STK24 RASAL1 CUL4B CUL3 CUL2 TPST1 ENC1 MMP23B MMP23A GAS7 DGKE CST7 YBX3 BARX2 APOL1 CDK10 DEGS1 DENR MKNK1 CASK AKR7A2 PLA2G4C JRK
RTCA EIF4EBP3 AOC3 NCOA1 EIF3A EIF3D EIF3J SLC4A4 HYAL2 GALNT4 B4GALT3 B4GALT2 B3GALT4 SNX3 EED RNMT GPAA1 HRK TNFSF14 ADAM23 ADAM15 PABPC4 CD164 TNFRSF14 TNFRSF11A
IL18R1 BANF1 CCN4 DLEU2 TSC22D1 KAT2B AKAP4 ASAP2 IER3 SYNJ2 EIF2S2 CPNE3 MTMR3 PRP4K SGCE RTL8C WASF1 H3C7 USP13 WASL NOL3 TAF1C TAF1B TM4SF5 PKD2L1
SPAG9 ARTN AIP SYT7 CLDN12 CLDN8 SART1 USP14 USP2 FCGR2C RGN MTMR7 NMI INA PRPF4 PDCD5 SLC28A2 FIBP LRRFIP1 MSC RPS6KA5 CACNA2D2 AIMP1 MFHAS1 STK17B
STK17A CYTH2 COPB2 GPR55 TRIP13 TRIP10 B4GALT6 B4GALT5 TCEAL1 RPL23 NHERF2 TXNL1 KIF3B TM9SF2 SELENOF TJP2 CYP7B1 MYLKP1 HOMER2 HAND2 ONECUT2 KIF23 TBX4 PAGE4 ADAMTS1
GOSR1 BAG4 GMFG EI24 TP53I3 IGDCC3 CHD1L CCL4L2 BCAR1 GTF2IRD1 SOX13 RBM39 KIF20B CREB5 PRDX6 PITPNM1 RIN1 NCOR1 RNF7 KLK4 SEC24C CLCA2 IKBKE SH3PXD2A MICAL2
ZNF516 VGLL4 BZW1 ULK2 USP6NL SEMA3E SUSD6 PCLAF BMS1 TOMM20 SCRN1 TSC22D2 RB1CC1 ZBTB24 MFAP3L FARP2 MAGI2 TRIM66 DDX46 KBTBD11 MFN2 DCLRE1A WDR1 HS3ST2 USP3
SLC23A2 FGF19 TNFSF15 MED12 MED13 NUP153 CCS FGFBP1 THOC1 RCE1 PTBP3 TANK BCL2L10 TROAP PIGK DNAJB6 SMC4 DNM1L NR1H3 GPC6 ARPC4 ACTR2 KIF20A HIPK3 LRPPRC
ABI2 SLC25A13 TNK2 TXNDC9 TSHZ1 PSME3 NME6 EIF1 FLOT1 CD96 NBR2 RABEPK SPRY1 IRX5 RAMP3 ZMPSTE24 STUB1 STAG1 LILRB2 DLEU1 VPS26C LANCL1 TUBB4B NDC80 WFDC2
IFITM3 OLFM1 ACAA2 HAX1 MERTK SLC30A9 TIMM44 SEC23A CAP1 STK25 NCOA2 SEMA3C FBLN5 CIB2 DDX17 DEAF1 HYOU1 IPO7 NOP56 BATF GLRX3 ARL6IP5 SLC19A2 CCT7 CCT2
TXNRD2 SMC2 ERN2 SLCO1B1 PAICS RBCK1 IVNS1ABP IGF2BP3 SPINT2 TNFSF13B EBP FUT9 OGA STAG2 SIX2 RAI2 MASP2 GIPC1 NES KDM5B SRSF10 IQGAP2 VAMP5 CCR9 WASF3
UTP14A PDE10A CYP46A1 NMU MRPS30 MALT1 MTMR11 PAPOLA MAGED2 FASTK ERP29 MLLT11 STIP1 EBNA1BP2 FERMT2 METAP2 SLC27A4 LILRB4 ATF7 TENT4A ADRM1 WWP1 DEPP1 TRIOBP DIDO1
WDR5 ADAMTS13 ADAMTS8 PRDM5 CEP43 BTN3A1 CD160 KAT7 PLAAT3 HHLA2 NUDT6 NUDT5 LZTS1 MAP4K1 CELF3 PTENP1 KLK8 TREX2 GALNT5 RASSF8 PDCD10 SLC6A14 PARK7 COPE PHB2
PDAP1 TUSC2 CBX3 U2AF2 EXOSC8 LAMB4 MRAS RAB11FIP2 CPEB3 CHSY1 ADGRL1 NLRP1 ATG14 MORC2 DIS3 RPH3A CARD8 SEPHS1 CCT5 RAB21 PALLD PDS5B NMNAT2 ZNF609 GGA2
SETD1B MYCBP2 PHF8 KDM6B EPB41L3 LRCH1 CIC SEPTIN6 MESD RCOR1 ARL6IP1 RRS1 SULF1 NUP210 ARC PACS2 BOP1 ATP11A ANKRD12 CAMTA1 ICOSLG TRIM2 TTC28 LARP1 PPP1R13B
MAU2 ADNP NOMO1 RHOQ SF3B1 HEY1 TRAM1 ETHE1 SEC11A PES1 CBX7 SPIDR SRRM2 SEC14L2 MAPK8IP2 DNPEP PSD4 RASD2 TSPAN12 PIGN GTPBP4 PADI4 CASP14 DAPK2 NTSR2
CADM1 ARHGAP8 TFIP11 FJX1 CBY1 CFAP45 CIZ1 GCA LMOD1 TNFAIP8 ARIH1 MTO1 ASF1A MOB4 PARM1 BRMS1 SUMF2 LETMD1 TRIM58 TMEM158 SAMHD1 ADGRA2 SH2B1 TSKU TENM4
L3MBTL1 RAB11FIP5 APPL1 CHTOP LRIT1 LDLRAP1 INTS1 DGCR5 FBXL3 ARL5A PHGDH HIBCH VPS33B MYCBP HEYL RGS17 MYEOV CKAP2 OR7C1 HAVCR1 SNORD44 SNORD33 RNU6-6P HBP1 PABPC1
LAT PELP1 ANKRD1 NSG1 CACYBP PALD1 NAAA GLS2 SIGLEC9 IL17B GPR162 SPINK4 RBMS3 TNRC6A RPS6KA6 UBE2S POLL TMEM97 DESI1 MAT2B SLCO3A1 IGHD1-14 DLL1 TRIB2 GIT1
DBNL MACROD1 KLF15 ATAD2 CPS1-IT1 C1GALT1C1 TMEM208 BRD7 CTNNA3 RACGAP1 CARD10 PARVB CYP2S1 ZDHHC1 GRHL1 CNOT7 EEF2K HILPDA NRBP1 BICRA ERO1A TBX21 SPANXA1 SOX8 CXXC1
SOCS7 CTAG2 STOML2 KLK12 NOX4 PNPLA8 TAS2R16 TAS2R14 F11R BHD ASCC1 DERL2 ISOC1 DESI2 RPS27L APIP LACTB2 SAR1B ASB3 IRAK4 INSIG2 CKLF CPA4 IGF2-AS GLTP
PIPOX KLF3 MAPKAPK5-AS1 GOLM1 CD320 BPIFA1 KCNK9 ARMCX1 TLR8 MEX3C THEM6 UCHL5 COMMD10 AMOTL2 SNX9 MAGEC2 NAT8B NELFCD DTL NCKIPSD ANAPC11 RAB14 ACKR4 CYRIB RASD1
ZFR ASB4 TPPP3 CPSF3 CYB5R1 RAB23 CAB39 UPB1 GHRL ARID4B LUC7L3 KDM3B GALNT7 BCL11A IL17D MYO3A SLC37A1 DCUN1D1 ERRFI1 TREM2 SOX18 CYTL1 WNT4 SSH1 MIEF1
RNF216 CHPF2 UGT2B28 SMOX RBM47 PCDH18 EXOSC4 ROBO4 DLL4 EGLN1 UGT1A9 TMEM106B CRLS1 RBFOX1 MPHOSPH8 EPDR1 FBLIM1 IL17RD TRIM44 PPP1R12C RNF111 TRPM4 DCHS2 AHI1 NDE1
ERCC6L CDHR2 NXPE4 SYTL2 NSUN2 ALKBH5 SLC66A1 CASZ1 CDKAL1 NSD3 FOCAD TRMT10C LPCAT2 SSH3 TIPIN CT55 GID8 ANKRD40CL TMEM45A FEZF2 KIF26B AKIRIN2 PIWIL2 TRIM68 MTPAP
CEP55 RIF1 PBRM1 APPL2 MAP1S DPPA4 SLC38A7 STEAP3 PACC1 IMP3 VPS53 CHDH TMEM176A LGR4 HES6 MACROH2A2 GPRC5D KLK15 ENOSF1 CDV3 UBE2Q1 TENT5A PRR5 THUMPD1 ZNF407
CHD7 HIF1AN KDM4D CEP72 BTBD7 VPS35 ARFGAP1 OGDHL H2AJ ST6GALNAC1 FOXJ2 ARHGAP15 USE1 WSB2 GPRC5C THSD1 ACSS2 NXF2 MYDGF PDGFC PCDHGA7 PCDHG@ PCDHA@ PCDHB3 GSDMC
RNF20 PARD3 LTB4R2 CTPS2 CHST7 DIABLO KCNK12 AKIP1 JPH1 FMN2 TCIM DPYSL5 COXFA4L2 C1GALT1 EXOSC5 PMEPA1 DUSP22 EMSY POGLUT1 CDC42SE2 CTNNBIP1 ADAMTS9 CIAPIN1 TWSG1 KNL1
RAB25 APMAP SCYL3 SLURP1 SMURF1 ZNFX1 VANGL2 LYRM2 SMAGP ZNF304 GJD2 BIRC6 TENM2 PPM1H CRACD ARID1B INTS2 MTUS1 RPTOR ZNF398 TAOK1 WDR48 TRMT9B SLAIN2 STIM2
ZBTB2 EP400 MYH7B USP28 CALCOCO1 CHD8 SEMA4G METTL14 EPG5 NCOA5 SCUBE2 MUC3B PTBP2 TP53INP2 NLRC4 OVOL2 NTN4 AFAP1 APOBEC3G BRCA3 RINT1 FKBP10 SMAP1 HEATR6 SLC17A9
GALNT11 XPNPEP3 PRDM14 PARVG SLC39A8 FN3K TINAGL1 NOC3L CDH24 GINS3 USP46 DCLRE1B MRPL41 PINK1 RTN4R UBE2Z ZSCAN18 CUEDC2 SECISBP2 METTL16 DSCC1 RNF26 MEG8 MAPKAP1 DHX58
MMP28 TTPAL SAP130 TCTN1 CERS4 MCPH1 BEND5 STEAP4 RIOX1 E2F8 ELMO3 CARF SHCBP1 EHMT1 CAMKMT NEK11 MAP9 CYBRD1 DOK3 CCNP STN1 RMI1 WWC2 ZNF606 ZNF703
PTGES2 ASRGL1 CWH43 HKDC1 CHD9 RUNX1-IT1 ALPK1 NUBPL CDK5RAP3 EFHD1 MED28 CXXC4 ULBP2 WDR82 DDHD1 LNPK WNT5B CLPTM1L HM13 GDPD5 ACTL8 TRIM8 NECTIN4 NETO2 RNF146
SPRY4 RAB1B QTRT1 KIF18A NUF2 DYNLRB1 JAM3 NRIP2 CRISPLD2 ATG10 SETDB2 ANGPTL6 WDR54 USP44 CEP78 KAT8 PPP1R1B RNASEH2C LOXL4 MAF1 FLYWCH1 TCHP PHF6 MIEN1 COG8
RAB11FIP4 BRSK1 ACRBP HOPX ACSS1 MRPL43 MAK16 AFAP1L2 IL38 SLC71A2 GLYR1 ACCS HINT2 PPP1R9B MYO18B GPT2 LNX1 C19orf48P POLR2J4 SFT2D3 MIR503HG TRIM52 RIOX2 TMEM25 ATOH8
UTP4 MASTL NUDCD1 COL27A1 LGALS12 MYLK2 NKD1 ZIC5 TSPYL5 SSH2 SCIN NAV3 PHLDB2 UNC5A DCAF15 IFT20 BMF LINC00473 CCDC34 TRIM47 ISX TIMD4 MTG1 SPECC1 MILIP
UBE2Q2 NAPRT FOXP2 TTYH2 HTRA3 EGLN2 EGLN3 SAT2 KRT71 TP53RK NACC1 CDCA5 TXNRD3 LACTB MAL2 TIRAP MIR155HG PKD1L2 CSMD2 SORCS1 FBXO32 ARHGEF25 ALPK2 BATF2 PHACTR3
SNAP47 AGAP3 TADA1 MRGPRX3 MRGPRX4 GALNT15 BORCS5 MMP21 GSTO2 SLC36A4 FAM186A SPIC DORIP1 DEGS2 LRRC28 CCDC43 SPNS2 GJD3 ZNF543 TIPE1 HSPB6 ANKLE1 NAXE SNHG11 PROKR2
ZNF280A DIS3L2 RBM45 TMEM207 CPEB2 AASDH IL31RA PPARGC1B AFAP1L1 GPR151 MUCL3 KLF14 CLDN23 VPS37A TAF1L PASD1 FOXR2 GAB3 ACTRT1 MUC17 S100A16 GCNT7 CTCFL MACROD2 ADAMTS14
ROMO1 STK35 EIF5AL1 PSMA8 XRRA1 MUC15 KRT80 LINC00355 LINC00052 ZFP90 CMTM4 CMTM2 IL34 TMED6 ZNF785 NOTUM CCBE1 DACT3 ZNF583 BNIPL LINC00654 ZDHHC8BP SATB2-AS1 ARL6IP6 GPBAR1
ASPRV1 BTLA PAQR3 SHISA3 ZNF746 AGR3 PEBP4 CDCA2 ESCO2 SBSPON NKX2-3 SLC35G1 TAMALIN DNAAF4 FSIP1 CITED4 SASS6 HFM1 OXER1 FAM171B UBXN2A DNAJB8 ADGRA3 SGMS2 MIER3
DACT2 LINC00858 ADAMTS16 PGAM5 B3GNT6 IMMP1L DAND5 TXLNA CRYGEP RPL22L1 FBXO45 TRIM65 TIGIT HIPK1 ENKUR UNC5B CBY2 HEPACAM RNF152 JMJD1C HNRNPUL2 HOXA11-AS THSD7A VSTM2A PRR15
LNX2 GPRC6A SEMA3D SPDYA IL27 TMEM9 FNDC5 CERS6 YTHDF3 MCM9 LPCAT4 LINC00957 CT47A11 BCL6B ARHGAP30 TAB3 LY6G6F SGMS1 MRGPRX1 COPD STEAP2 BEST4 SELENOH SBF2-AS1 H19
B4GALNT3 EWSAT1 PGP CAVIN1 FAM27E5 ZFP82 NWD1 SLC9A9 EPHA6 CCDC66 RPL34-DT RGMB LINC00174 LINC00996 SACK1H SCARA5 FIRRE EIF4E3 POTED SNAI3 CHSY3 TAS2R64P ANO9 FFAR4 VSX2
JMJD8 ARMH1 MAP3K20-AS1 GADL1 STING1 POTEA RFPL4A CYCSP51 CDKL4 ACTBL2 ZFP57 GEN1 RTN4RL2 ZACN DND1 PTPRQ ZNF829 MIA3 USP17L2 ZNF582-DT ACF C10orf143 KMT5A CCL4L1 DPP10-AS1
BEND4 FLT1P1 MIR100HG GSEC ST20 FENDRR LINC00668 ZNF407-AS1 CASC15 HOXB-AS3 MIRLET7D MIRLET7I MIR103A2 MIR124-1 MIR125B1 MIR133A2 MIR134 MIR153-1 MIR184 MIR188 MIR190A MIR196A1 MIR24-1 MIR24-2 MIR26A1
MIR30E MIR95 LINC01555 PRKCQ-AS1 TRIM67 MAP1LC3C VN1R17P GPR166P MIR323A MIR337 MIR345 MIR369 MIR370 MIR374A POTEE SUMO1P3 TRIM72 CHAC2 MIR376A1 MIR4435-2HG CKMT1A MIR31HG MIR448 MIR431 MIR492
MIR493 MIR496 MIR193B MIR520E MIR519C MIR519B MIR520B MIR524 MIR522 MIR500A MIR501 MIR502 SNORA21 MIR484 LINC02912 NR2F2-AS1 PHGR1 H3P16 EIF3J-DT MNX1-AS1 WFDC21P TPTE2P1 LYPD8 LINC00273 CT47A7
NME1-NME2 MIR545 MIR542 SCARNA2 LINC00488 SNORA80E MIR33B MIR421 MIR567 MIR568 MIR572 MIR584 MIR585 MIR587 MIR595 MIR601 MIR612 MIR618 MIR637 MIR646 MIR647 SSX2B CT47A10 CT47A9 CT47A8
CT47A6 CT47A5 CT47A4 CT47A3 CT47A2 CT47A1 DEFA1B OPN1MW2 MEMO1P1 SPANXA2 OIP5-AS1 RGPD2 MIR454 SNHG8 SNORD126 SNORD12B ZGLP1 MIR298 MIR450B MIR888 MIR875 MIR877 MIR935 MIR938 MIR940
MIR889 MIR297 MIR365B IQANK1 VPS9D1-AS1 KTN1-AS1 MIPEPP2 FOXO6 UXT-AS1 MAP3K14-AS1 DIP AFA1 LINC02418 LOC100288966 SLC25A25-AS1 IBD27 MIR1275 MIR1288 MIR1182 MIR1247 MIR1249 MIR1296 MIR1256 MIR1307 MIR1295A
MIR1976 MIR1266 MIR1179 MIR1236 MIR1910 FTX NCRUPAR MIR663B BOK-AS1 ZBED6 MIR4319 MIR3191 MIR514B MIR4316 MIR4260 MIR4261 MIR4282 MIR3621 MIR3678 MIR642B MIR3679 MIR3940 MIR3150B IQCJ-SCHIP1 GAPLINC
SH3PXD2A-AS1 MAGI2-AS3 LINC01503 LINC00958 LINC00649 LINC01234 DSCAM-AS1 LIFR-AS1 OCLN DDX11-AS1 PCAT6 LINC01354 GIHCG TTN-AS1 MELTF-AS1 ADAMTS9-AS2 CT47A12 VIM-AS1 SOX21-AS1 CAHM RPL17-C18orf32 TMX2-CTNND1 POC1B-GALNT4 BCL2L2-PABPN1 MIR4487
MIR4717 MIR4666A MIR2467 MIR4775 MIR4492 MIR4658 MIR4474 MIR378F LINC00659 PSC POU6F2-AS2 HIF1A-AS1 HIF1A-AS2 MIR5191 HEIH ITIH4-AS1 FALEC DLEU7-AS1 LINC00400 ST3GAL6-AS1 STARD13-AS IQCJ-SCHIP1-AS1 BANCR LINC-ROR DNAH17-AS1
FOXD3-AS1 CA3-AS1 NPY4R2 OPN1MW3 LSINCT5 EZR-AS1 CASC9 ELFN1-AS1 SATB1-AS1 IATPR MYMX AK6 MIR6165 MIR6787 MIR6852 MIR7702 MIR8064 MIR8075 MIR6716 MIR6778 MIR6868 CASC21 H19-ICR FAM3D-AS1 CCEPR
LOC106128905 LUADT1 OLA1P2 XIAP-AS1 SNORD138 LOC110283621 LOC110599580 MNS16A LOC111365171 LOC112543491 LINC02605 NR4A1AS H3P13 H3P28 H3P40
